Organism: Rattus norvegicus
Source: Gene Ontology annotations
Aspect: molecular function
Evidence codes: IEA electronic annotation

Genes annotated directly (2):
- Rpusd4: enables, IEA
- Dkc1: enables, IEA

GO term: rRNA pseudouridine synthase activity
Catalysis of the reaction: a uridine in rRNA = a pseudouridine in rRNA. Conversion of uridine in an rRNA molecule to pseudouridine by rotation of the C1'-N-1 glycosidic bond of uridine in RNA to a C1'-C5.
Identifier: GO:0120159
Parent terms: is a pseudouridine synthase activity; is a catalytic activity, acting on RNA
